MBD4 (methyl-CpG binding domain 4, DNA glycosylase)
Homo sapiens, ChEA3 tissue library, pancreas

Content: genes co-expressed with the factor in samples of this tissue

Co-expressed genes (300):
CEP63, RBM34, ZC3H15, ZCCHC9, RIOK1, NIFK, MITD1, GTF3C6, ZNF567, TTC1, RBMX2, ASF1A, PDCD10, DDX46, TRNT1, HUS1, CWC27, MRPS18C, ATG3, MTERF3, VCF1, CEP57L1, NIT2, HDDC2, ARL13B,
ZNF830, LSM6, KATNA1, LIPT1, NSA2, LSM5, NOP58, TBPL1, MTRES1, MRPL18, EEF1AKMT2, PRPF38A, C18ORF21, RFESD, LEO1, NDUFAF6, EXOSC3, CDC26, UPF3B, TIMMDC1, TIMM21, NUDCD2, CEP19, ESF1, LYAR,
CIRSR, ZBTB35, SRFBP1, XPA, PHF7, SNX3, COMMD2, PPA2, TUBD1, FAIM, TOMM5, METTL5, ZCWPW1, NDUFS4, PPIL4, BCCIP, CRLF3, ZCCHC10, NFYB, RP9, NDUFA10, TRMT10C, RWDD1, EAF2, ATG12,
RPS23, PPWD1, TXNDC9, PDCD5, FANCL, NOL7, POC5, UBE2A, MRPL47, MALSU1, PAK1IP1, ZNF563, RRP15, MPHOSPH10, RPF2, LLPH, ECHDC1, BLVRA, SNRPD1, AIMP1, PBDC1, RMDN1, CYCS, HSPE1, MRPS22,
BRIX1, PHOSPHO2, CDC40, ITGB1BP1, CEP83, ZNG1B, RBM48, THUMPD2, CRYZL1, RPL38, VRK1, SIRT5, DENND10, TBP, PDCL3, AK6, ARMC8, SEM1, RNF113A, LSM8, MRPS9, ACOT13, NDUFA6, DCUN1D1, BAG2,
NKAPP1, PHAX, RSRC1, UBE2V1, TPRKB, EXOSC1, POP4, COX7C, GTPBP8, FRG1, PSMA2, PUS10, MTHFD2L, EIF5B, FAM185A, MRPL13, SNRPB2, TEFM, SUMO2, DNAJC8, ENY2, SRSF7, TBCA, LSM3, SPIN2B,
CFAP298, HPF1, DYNLT2B, METAP2, MFAP1, COMMD1, TMEM18, ZNF684, COA6, RWDD4, GTF2H5, TIMM8A, NDUFB5, STX8, ANP32E, RAD1, DIMT1, SETD9, CHAC2, MCTS1, THOC7, FABP5, MRPL40, ECD, ZCCHC7,
SSB, LTV1, CCNH, ARPC3, TFB1M, PDCD2, C1orf52, HMGN5, TMEM220, MRPS24, MRPS17, EIF4EBP3, SNUPN, RPF1, SARNP, MCMDC2, PIP4P2, MRPL32, SNRPF, INKA1, SLF1, TRMT11, UTP18, TXNL1, TMA16,
CACYBP, SSH2, LARP7, TSLIG1, RTCA, PCLAF, CYRIB, CCDC112, CCDC34, FSAF1, NUP42, LENG1, RPAP3, GKAP1, CWC22, PTRHD1, UBE3D, XTBD1, BUD31, MRPS23, LUC7L2, PSMG1, C7orf25, RPS27A, NSMCE2,
RPA3, CEP70, YAE1, THAP1, CLNS1A, SNRPA1, ZUP1, EXOSC9, MRPL58, COA5, RBFA, NDUFV2, MRM2, COMMD8, SOD1, NDUFS6, COIL, DCAF13, AP3S1, LIAS, POLR2J, MAP7D3, RNF8, SSBP1, DNAJC2,
TMEM14B, LSM1, SRSF10, EEF1E1, KGD4, GTF2F2, SNX2, CRBN, RPLP2, CCDC59, RPL26L1, PPIG, MED10, COMMD10, SEPTIN7, TAF9, RPP30, ANAPC10, ZBTB24, ZSWIM7, MEMO1, IAH1, CIAO2A, DPY30, METTL23,
C8orf76, NDUFAF4, RIDA, DGUOK, HSCB, TCEAL1, SRP19, PNO1, CHMP4A, GIN1, RAD51C, MRPL19, FBXO4, NKAP, FANCB, NSRP1, ZNF280C, NDUFAF2, IDNK, BOLA3, ZNF182, EIF3K, MRPS15, GCFC2, TOMM22
